Set: forebrain regionalization (GO:0021871)
Species: Danio rerio
Database: FishEnrichr library GO Biological Process GeneRIF Predicted zscore
Set type: genes predicted for the term from their co-expression with genes already linked to it

Genes (40):
kidins220b, mkxa, ncs1a, atp6v0cb, diras1a, rnpc3, neurod1, her2, col9a1b, slc16a3b, jmjd6, dzip1, isl1a, egf, elavl4, hsp70.3, entpd5a, rac3b, olfm1a, scube1, tshz1, ntn1b, wnt1, sox2, kif7,
atp6v1b2b, ebf3a, rad51, islr2, rasl11b, sqstm1, cacna1ab, maptb, lef1, shhb, ihhb, zic2a, ctnnb1, hsp90aa1.2, bmp3
